microRNA set: F9
Species: Mus musculus
Database: miEAA, miRTarBase mature

microRNAs (4):
mmu-miR-1894-5p, mmu-miR-3473c, mmu-miR-3971, mmu-miR-692
